Organism: Sus scrofa
Source: Gene Ontology annotations
Aspect: biological process
Evidence codes: IEA electronic annotation

Genes annotated directly (2):
- NMRK2 (nicotinamide riboside kinase 2): involved in, IEA
- NMRK1 (nicotinamide riboside kinase 1): involved in, IEA

Further genes annotated to more specific terms (90):
A0A287B063, A0A8W4FPX7, ACO1, ADPGK, AFMID, ALDH1L1, ALDH1L2, ALDOA, ALDOB, ALDOC, ASPDH, BPGM, EEF1D, ENO1, ENO2, ENO3, ENO4, FMO2, G6PD, GAPDH, GAPDHS, GOT1, GOT2, GPD2, GPI,
H6PD, HAAO, HK1, HK2, HK3, HKDC1, IDH1, IDH2, IDO1, IDO2, KMO, KYNU, MDH1, MDH1B, MDH2, ME1, NADK, NADK2, NADSYN1, NAMPT, NAPRT, NAXD, NAXE, NMNAT1, NMNAT2,
NMNAT3, NNMT, NNT, NOCT, NUDT12, NUDT17, PARP14, PC, PDXK, PDXP, PFKFB2, PFKL, PFKM, PFKP, PGAM1, PGAM2, PGD, PGK1, PGK2, PGLS, PKLR, PKM, PLPBP, PNPO, PRPS1,
PRPS2, QPRT, RBKS, RPE, RPIA, SARM1, SHPK, SLC25A12, SLC25A13, SLC25A22, SLC25A51, TALDO1, TPI1, UCP2, VCP

GO term: pyridine-containing compound metabolic process
The chemical reactions and pathways involving a pyridine-containing compound, i.e. any compound that contains pyridine or a formal derivative thereof.
Identifier: GO:0072524
Synonyms: pyridine and derivative metabolic process; pyridine-containing compound metabolism
Parent terms: is a metabolic process
Child terms with annotated genes: nicotinamide metabolic process (1); vitamin B6 metabolic process (5); nicotinamide nucleotide metabolic process (86); quinolinate metabolic process (5); pyridine-containing compound biosynthetic process (21); pyridine-containing compound catabolic process (35)
